# GTP metabolic process (GO:0046039)

Organism: Caenorhabditis elegans
Source: WormEnrichr library GO Biological Process AutoRIF
Set type: genes linked to the term through PubMed papers that mention both

Genes (187):
acs-18 act-5 aex-3 agef-1 amx-2 arf-1 arf-6 arl-8 arx-3 arx-5 blos-1 blos-2 blos-8 blos-9 C56E6.2 cam-1 cdc-42 cdh-3 ced-1 ced-10 ced-12 ced-2 ced-3 ced-5 ced-6
ced-7 chdp-1 chin-1 chw-1 ckr-2 cup-5 cyk-1 daf-16 daf-4 dat-1 dma-1 dop-1 dop-3 dpy-23 dyn-1 eat-3 eef-2 egl-10 egl-30 egl-43 egl-8 ehbp-1 eipr-1 eral-1 eva-1
evl-20 exc-5 exc-6 exoc-8 F46C5.9 fem-2 flcn-1 flp-18 flp-2 fos-1 fzo-1 gbas-1 gbb-1 gbf-1 gck-1 gdh-1 gem-1 glo-3 glr-1 goa-1 gpa-11 gpa-3 gpb-1 gpd-3 grk-2
him-4 hpo-30 ida-1 ina-1 inft-2 isp-1 kri-1 kxd-1 lbp-6 lbp-8 let-23 let-502 let-60 let-99 lgg-1 lin-17 lin-18 lin-3 lin-45 lips-7 lrk-1 madd-3 madd-4 max-2 mcu-1
mel-11 mig-10 mig-14 mig-2 mig-39 mlt-2 mlt-3 mlt-4 mom-5 mrck-1 mtcu-1 mtcu-2 mttu-1 mut-16 nab-1 nca-2 ndk-1 nekl-2 nekl-3 nlp-12 nmy-2 noah-2 npr-4 nrf-5 ocr-2
osg-1 pak-1 par-6 pdr-1 pkc-3 pmk-3 rab-10 rab-3 rab-35 rab-5 rab-6.1 rab-6.2 rab-7 rabx-5 rac-2 ral-1 rga-2 rheb-1 rhgf-2 rho-1 rme-1 rme-4 rme-6 rsef-1 sam-4
sand-1 sbp-1 sec-8 sem-5 ser-1 sid-3 snpn-1 snx-3 syd-1 tbc-10 tbc-2 tgn-38 toca-1 toca-2 ttr-11 unc-101 unc-108 unc-116 unc-13 unc-31 unc-33 unc-40 unc-44 unc-5 unc-53
unc-6 unc-64 unc-73 unc-77 vab-1 vang-1 vps-33.1 vps-33.2 wsp-1 wve-1 Y54E10BR.2 zmp-1
